Organism: Caenorhabditis elegans
Source: WormEnrichr library RNAi Phenotypes WormBase 2018
Set type: genes associated with a phenotype

Genes (9):
- emc-6 (ER membrane protein complex subunit 6)
- coq-1 (All trans-polyprenyl-diphosphate synthase PDSS1)
- emc-1 (ER membrane protein complex subunit 1;WD_REPEATS_REGION domain-containing protein)
- alh-6 (Aldehyde dehydrogenase domain-containing protein;L-glutamate gamma-semialdehyde dehydrogenase)
- avr-14 (Ig-like domain-containing protein;Neurotransmitter-gated ion-channel ligand-binding domain-containing protein)
- emc-2 (ER membrane protein complex subunit 2)
- glc-1 (Glutamate-gated chloride channel alpha)
- avr-15 (Ig-like domain-containing protein;Neurotransmitter-gated ion-channel transmembrane domain-containing protein)
- F53H1.4 (PHD-type domain-containing protein)

Gene set: locomotor coordination variant WBPhenotype:0004017
